inward rectifier potassium channel activity
Macaca mulatta, Gene Ontology annotations

Enables the transmembrane transfer of a potassium ion by an inwardly-rectifying voltage-gated channel. An inwardly rectifying current-voltage relation is one where at any given driving force the inward flow of K+ ions exceeds the outward flow for the opposite driving force. The inward-rectification is due to a voltage-dependent block of the channel pore by a specific ligand or ligands, and as a result the macroscopic conductance depends on the difference between membrane voltage and the K+ equilibrium potential rather than on membrane voltage itself.

Identifier: GO:0005242
Synonyms: Kir channel activity
Parent terms: is a voltage-gated potassium channel activity; is a ligand-gated monoatomic cation channel activity
Child terms with annotated genes: ATP-activated inward rectifier potassium channel activity (2); G-protein activated inward rectifier potassium channel activity (4)
Aspect: molecular function
Evidence codes: IBA biological aspect of ancestor; IEA electronic annotation; ISS sequence or structural similarity

Genes annotated directly (10):
- ABCC9 (ATP binding cassette subfamily C member 9): contributes to, IEA
- KCNH6 (potassium voltage-gated channel subfamily H member 6): enables, IBA
- KCNJ12 (potassium inwardly rectifying channel subfamily J member 12): enables, IEA; IBA
- KCNJ16 (potassium inwardly rectifying channel subfamily J member 16): enables, IEA; IBA
- KCNJ2 (potassium inwardly rectifying channel subfamily J member 2): enables, IEA; IBA; ISS
- KCNJ3 (potassium inwardly rectifying channel subfamily J member 3): enables, IBA; IEA | contributes to, IEA
- KCNJ5 (potassium inwardly rectifying channel subfamily J member 5): enables, IBA; IEA | contributes to, IEA
- KCNJ8 (potassium inwardly rectifying channel subfamily J member 8): enables, IBA; IEA | contributes to, IEA
- KCNJ9 (potassium inwardly rectifying channel subfamily J member 9): enables, IEA; IBA
- MRPS6 (mitochondrial ribosomal protein S6): contributes to, IEA

Genes annotated directly: enables, IBA; IEA (9):
- KCNH2 (potassium voltage-gated channel subfamily H member 2)
- KCNH7 (potassium voltage-gated channel subfamily H member 7)
- KCNJ1 (potassium inwardly rectifying channel subfamily J member 1)
- KCNJ10 (potassium inwardly rectifying channel subfamily J member 10)
- KCNJ13 (potassium inwardly rectifying channel subfamily J member 13)
- KCNJ14 (potassium inwardly rectifying channel subfamily J member 14)
- KCNJ15 (potassium inwardly rectifying channel subfamily J member 15)
- KCNJ4 (potassium inwardly rectifying channel subfamily J member 4)
- KCNJ6 (potassium inwardly rectifying channel subfamily J member 6)

Genes annotated directly: enables, IEA (6):
KCNH3, KCNJ11, KCNK1, KCNN1, KCNN2, KCNN3
